Organism: Mus musculus
Source: Alliance of Genome Resources curated wild-type expression
Aspect: anatomical structure
Further genes annotated only to more specific terms: 911

Genes expressed here (19):
- Patz1 (POZ (BTB) and AT hook containing zinc finger 1): (TS17, RNA in situ) PMID:22886576
- Alk (anaplastic lymphoma kinase): (TS21, RNA in situ) PMID:16458083
- Zeb1 (zinc finger E-box binding homeobox 1): (TS19, knock-in reporter) PMID:16598713
- Hmx3 (H6 homeobox 3): (TS20, RNA in situ) PMID:11091080
- Mllt3 (myeloid/lymphoid or mixed-lineage leukemia; translocated to, 3): (TS17, knock-in reporter) PMID:12242306
- Hoxb5 (homeobox B5): (TS20, RNA in situ) PMID:1976088
- Slc25a39 (solute carrier family 25, member 39): (TS23, RNA in situ) PMID:21267068
- Hand1 (heart and neural crest derivatives expressed 1): (TS19, RNA in situ) PMID:7649392
- Hmx2 (H6 homeobox 2): (TS20, RNA in situ) PMID:11091080
- Ntrk2 (neurotrophic tyrosine kinase, receptor, type 2): (TS21, RNA in situ) PMID:2171894; (TS17, RNA in situ) PMID:2171894
- Ascl1 (achaete-scute family bHLH transcription factor 1): (TS20, RNA in situ) PMID:8217843
- Gap43 (growth associated protein 43): (TS17, RNA in situ) PMID:12106019; (TS17, immunohistochemistry) PMID:12106019
- Hmx1 (H6 homeobox 1): (TS20, RNA in situ) PMID:11091080
- Palm (paralemmin): (TS23, RNA in situ) PMID:21267068
- Epas1 (endothelial PAS domain protein 1): (TS17, RNA in situ) PMID:9113979
- Zdhhc2 (zinc finger, DHHC domain containing 2): (TS23, RNA in situ) PMID:21267068
- Scg3 (secretogranin III): (TS23, RNA in situ) PMID:21267068
- Atp1b1 (ATPase, Na+/K+ transporting, beta 1 polypeptide): (TS23, RNA in situ) PMID:21267068
- Plp1 (proteolipid protein (myelin) 1): (TS21, immunohistochemistry) PMID:15139298

Structure: autonomic nervous system
Identifier: EMAPA:16984
Parent terms: part of peripheral nervous system
Child terms with annotated genes: sympathetic nervous system (828); parasympathetic nervous system (127); autonomic ganglion (832); autonomic nerve plexus (15); autonomic nerve (24)
